Organism: Homo sapiens
Source: Enrichr library Rare Diseases AutoRIF ARCHS4 Predictions
Set type: genes associated with a disease
Resource: https://amp.pharm.mssm.edu/geneshot/

Genes (200):
NEURL4, SUPT5H, RALGDS, DYNC1H1, PKD1P1, UBTF, CLPTM1, VARS1, FUBP3, HDLBP, HCFC1, TKT, RAD23B, SART1, SETD1A, STRN4, SRRM2, FAM168A, UBA1, PKM, PTPA, KMT2B, SYNGAP1, GNB2, GTF3C1,
SPTAN1, UPF1, INCENP, PLEKHM2, ARF3, REXO1, PBX2, AKT1, RAB35, HYOU1, CIC, PRRC2B, PTMS, TAOK2, CLUH, USP19, DYNLL2, BCL9L, PPP5C, ZNF664, HNRNPUL1, RNF40, NCOR2, BTBD2, PRRC2A,
TRIM28, ANAPC2, SEC16A, DAG1, INTS1, PPP3R1, ERF, CDC42BPB, PRPF19, ZNF865, SENP3, AP3D1, PRKCSH, SMPD4, MPRIP, GCN1, XAB2, ACIN1, DHX37, GPR107, UBQLN1, HNRNPU, EIF4H, CARM1, FAM168B,
SLC4A2, SMG5, NELFB, CDK16, GIT1, YBX1, WDR5, RANGAP1, ILF3, TMEM63B, U2AF2, MINK1, FBRS, ANKRD52, SF1, DVL3, SNRNP70, SNRNP200, CENPB, NFE2L1, CPSF7, PHRF1, GNB1, PCNX3, SKI,
KDM3B, MCM3AP, SAFB, SSRP1, PLCG1, MTA1, CHD4, PTPRS, SRCAP, GLYR1, HNRNPUL2, TMEM259, HDGF, INPPL1, SIN3B, SYMPK, AP2B1, SEPTIN9, ZDHHC5, PTBP1, UBR4, MYBBP1A, EIF3B, SREBF2, KLC2,
FBXL19, ATXN2L, PTPN11, GATAD2A, APP, BLTP2, NOP9, TRAPPC10, TRAF7, PSMD3, POLR2A, EIF4G1, YWHAG, ZNF777, POM121, MEGF8, BAG6, WNK1, MAZ, TBC1D9B, HIRA, LONP1, CABIN1, SMARCD1, HUWE1,
SBF1, LMNB2, KHSRP, PRPF8, MLLT1, MTOR, DDB1, SZRD1, CCAR2, ATXN7L3, ABL1, DCAF15, LARP1, CMTR1, SCAF1, CSNK1G2, SUPT6H, NUMA1, HTT, KDM5C, PRR12, MAPK8IP3, SF3A2, ARHGEF11, PTPN23,
NACC1, ILRUN, CNOT1, ATN1, ZNF592, DNM2, ZC3H7B, GANAB, PI4KA, ARHGAP35, TNPO2, EEF2, TRRAP, GNL1, USP5, SCRIB, FLII, CHD3, ZNF768, RCC2, TTYH3, CNOT3, CHERP, HNRNPL, TAF15

Set: Potocki-Lupski syndrome
